microRNA set: NONHSAG010677
Species: Homo sapiens
Database: miEAA, NPInter mature

microRNAs (86):
hsa-miR-223-3p hsa-miR-23c hsa-miR-590-3p hsa-miR-23a-3p hsa-miR-186-3p hsa-miR-154-3p hsa-miR-20b-3p hsa-miR-5688 hsa-miR-5195-3p hsa-miR-381-3p hsa-miR-21-3p hsa-miR-3139 hsa-miR-4295 hsa-miR-134-5p hsa-miR-340-5p hsa-miR-499a-3p hsa-miR-302a-3p hsa-miR-5590-3p hsa-miR-539-3p hsa-miR-382-5p hsa-miR-454-3p hsa-miR-185-3p hsa-miR-379-3p hsa-miR-320c hsa-miR-302b-3p
hsa-miR-300 hsa-miR-365b-3p hsa-miR-302e hsa-miR-487a-3p hsa-miR-23b-3p hsa-miR-33b-3p hsa-miR-4429 hsa-miR-145-3p hsa-miR-4500 hsa-miR-199a-5p hsa-miR-199b-5p hsa-miR-4306 hsa-miR-543 hsa-miR-323a-3p hsa-miR-520b-3p hsa-miR-3129-5p hsa-miR-320b hsa-miR-495-3p hsa-miR-130b-3p hsa-miR-485-3p hsa-miR-144-3p hsa-miR-520c-3p hsa-miR-506-3p hsa-miR-16-1-3p hsa-miR-320d
hsa-miR-299-3p hsa-miR-27b-3p hsa-miR-372-3p hsa-miR-376c-3p hsa-miR-874-3p hsa-miR-130a-3p hsa-miR-582-3p hsa-miR-301b-3p hsa-miR-520a-5p hsa-miR-106b-3p hsa-miR-106a-3p hsa-miR-28-3p hsa-miR-876-5p hsa-miR-708-3p hsa-miR-19b-1-5p hsa-miR-526b-3p hsa-miR-493-5p hsa-miR-520e-3p hsa-miR-196b-3p hsa-miR-301a-3p hsa-miR-3666 hsa-miR-155-3p hsa-miR-3529-5p hsa-miR-93-3p hsa-miR-532-3p
hsa-miR-519d-3p hsa-miR-302d-3p hsa-miR-4458 hsa-miR-15b-5p hsa-miR-520d-5p hsa-miR-4644 hsa-miR-365a-3p hsa-miR-410-3p hsa-miR-142-3p hsa-miR-373-3p hsa-miR-33a-3p
